Organism: Homo sapiens
Source: Harmonizome dataset Reactome Pathways
Set type: pathway
Association: protein-pathway associations from curated pathways
Measurement: association by literature curation

Genes (16):
ADORA1 ADORA2A ADORA2B ADORA3 GPR17 LPAR4 LPAR6 P2RY1 P2RY10 P2RY11 P2RY12 P2RY13 P2RY14 P2RY2 P2RY4 P2RY6

Gene set: Nucleotide-like (purinergic) receptors
Link: http://www.reactome.org/PathwayBrowser/#/R-HSA-418038
